Transcription factor: hlh-10 (Helix-loop-helix protein 10) (part 1 of 2)
Species: Caenorhabditis elegans
Database: TF2DNA, genes with a predicted binding site upstream

Predicted targets (4180):
21ur-11728, 21ur-12313, 21ur-14652, aagr-2, aakg-1, aakg-2, aakg-5, aat-2, aat-4, aat-5, aat-6, aat-7, aat-9, abce-1, abf-3, abf-5, abf-6, abhd-11.2, abts-1, abts-3, abu-2, AC8.10, AC8.3, acbp-6, acc-2,
acd-1, acdh-3, acdh-9, acin-1, acl-1, acl-14, acl-2, aco-1, acox-1.2, acox-1.3, acox-3, acp-4, acr-15, acr-2, acr-20, acr-25, acr-3, acr-6, acs-13, acs-15, acs-20, acs-21, acs-25, acs-5, act-5,
acy-2, add-1, adm-4, ador-1, aex-2, aexr-2, aexr-3, aff-1, afmd-2, age-1, agmo-1, agt-2, AH10.2, AH10.4, aipl-1, alfa-1, alg-4, algn-14, algn-3, algn-7, alh-10, alh-12, allo-1, aly-2, aman-2,
aman-3, amt-4, anat-1, ani-3, anoh-2, anp-1, ant-1.4, apa-2, apc-1, apc-17, ape-1, apm-1, aptf-4, aqp-11, aqp-3, aqp-4, arcp-1, arg-1, ari-1.3, arl-6, arrd-17, arrd-18, arrd-19, arrd-23, arrd-4,
arrd-9, art-1, arv-1, arx-5, arx-6, asd-1, asm-1, asns-1, asp-17, asp-3, asp-5, aspm-1, atad-3, atat-2, atg-16.2, atg-18, atg-2, atg-7, atn-1, B0001.8, B0024.15, B0024.18, B0025.5, B0035.13, B0207.11,
B0207.2, B0207.9, B0218.7, B0244.11, B0244.7, B0244.9, B0273.115, B0280.11, B0280.7, B0281.1, B0281.3, B0286.1, B0303.14, B0334.13, B0336.12, B0365.9, B0410.1, B0432.10, B0464.9, B0491.6, B0507.8, B0507.9, B0513.6, B0524.3, B0546.3,
B0546.5, B0554.5, B0554.7, B0564.2, BAH-4, bas-1, bath-10, bath-25, bath-26, bath-29, bath-30, bath-31, bath-37, bath-38, bath-39, bath-9, bbs-2, bbs-8, bca-1, bcat-1, bcmo-1, bcs-1, BE10.1, BE10.4, bec-1,
bed-3, best-16, best-17, best-18, best-23, best-26, bgal-2, bgnt-1.3, bgnt-1.4, blos-1, blos-8, bpnt-1, brap-2, brc-2, brd-1, bro-1, btb-12, btb-13, btb-14, btb-15, btb-18, btb-19, btb-7, btbz-2, bus-12,
bus-19, bus-2, bus-24, bus-28, C01A2.9, C01B10.9, C01C4.3, C01G10.17, C01G12.3, C01G6.4, C01H6.4, C02B10.4, C02D5.2, C02E7.10, C02E7.6, C02E7.7, C02F5.12, C02F5.5, C02G6.1, C02H6.1, C03A3.1, C03A7.13, C03B1.13, C03B1.14, C03B1.2,
C03B1.3, C03B1.4, C03B1.5, C03D6.1, C03F11.2, C03H5.4, C03H5.9, C04A11.1, C04A11.2, C04A11.5, C04E12.5, C04E6.5, C04E6.7, C04E7.1, C04F1.1, C04F5.2, C04G6.13, C05B5.2, C05C8.1, C05C8.5, C05C9.2, C05C9.3, C05D12.4, C05D9.4, C05D9.7,
C05E11.2, C06A12.3, C06A5.12, C06A5.8, C06B8.11, C06C3.4, C06C3.9, C06E2.1, C06E2.2, C06E2.9, C06E4.3, C06E7.2, C06G1.1, C06G3.4, C06H5.13, C06H5.8, C07A4.3, C07A9.10, C07A9.13, C07D8.5, C07E3.3, C07H6.9, C08A9.3, C08B6.10, C08B6.14,
C08E3.15, C08E8.2, C08E8.9, C08F1.10, C08F1.8, C08H9.18, C09D4.6, C09E7.10, C09E7.5, C09F5.3, C09F9.1, C09G1.2, C09G1.3, C09G1.4, C09G12.5, C09G5.7, C09G9.5, C09H5.1, C10A4.10, C10A4.2, C10A4.4, C10A4.9, C10B5.1, C10B5.3, C10C5.3,
C10C5.5, C10C6.7, C10G8.3, C11G10.2, C12D5.4, C12D8.21, C13B9.2, C13F10.5, C13F10.6, C14A4.12, C14A4.9, C14A6.13, C14A6.6, C14C11.4, C14C6.12, C14F11.4, C15B12.4, C15B12.8, C15C6.1, C15C7.4, C15H11.11, C15H9.11, C16A11.2, C16A3.2, C16B8.2,
C16B8.3, C16C10.4, C16C2.4, C16C8.10, C16C8.8, C16D6.1, C16D9.6, C17A2.7, C17C3.1, C17C3.13, C17C3.15, C17C3.6, C17E7.13, C17F4.11, C17G10.3, C17G10.7, C17H11.5, C18D11.1, C18D11.10, C18D11.9, C18E3.4, C18E9.5, C18G1.8, C18H2.4, C18H2.5,
C18H7.12, C18H7.14, C18H9.1, C18H9.5, C23F12.4, C23H3.2, C23H4.8, C23H5.8, C24A11.1, C24A3.1, C24A3.4, C24A8.5, C24A8.6, C24B9.3, C24H10.2, C24H12.11, C24H12.12, C25A1.1, C25A1.15, C25E10.13, C25E10.16, C25F9.10, C25F9.11, C25F9.12, C25F9.4,
C25F9.6, C25H3.14, C25H3.16, C26C6.10, C26C6.4, C26C6.9, C26D10.6, C26F1.1, C27A2.8, C27A7.3, C27A7.5, C27B7.2, C27D6.1, C27D6.11, C27D9.1, C27D9.2, C27H5.6, C27H6.9, C28A5.6, C28C12.1, C28C12.11, C28D4.5, C28D4.7, C28D4.8, C28G1.10,
C28G1.6, C28H8.2, C28H8.7, C28H8.8, C29F5.5, C29F7.10, C29G2.2, C30A5.16, C30E1.3, C30E1.6, C30G7.4, C30G7.5, C30H6.12, C31C9.6, C31G12.3, C31H1.2, C31H5.6, C31H5.7, C32D5.12, C32E8.1, C32F10.4, C32H11.11, C33B4.5, C33C12.4, C33D9.10,
C33E10.1, C33G8.13, C34B2.9, C34B4.3, C34C6.9, C34D4.10, C34E11.4, C34E11.7, C34F6.10, C34F6.9, C35A11.3, C35A11.4, C35A5.4, C35B1.4, C35D6.4, C35E7.2, C35E7.4, C35E7.9, C36B7.3, C36C5.4, C37A5.7, C37C3.10, C37C3.11, C37C3.12, C37E2.2,
C39B5.2, C39D10.8, C39E9.7, C39F7.1, C40A11.7, C40C9.3, C40C9.4, C41C4.9, C41D11.4, C41G6.12, C41G6.13, C42D4.18, C42D8.1, C43H6.4, C44B11.6, C44B7.5, C44C1.6, C44C10.15, C44C10.3, C44C10.6, C44C10.9, C45B11.2, C45E1.5, C46C2.3, C46E10.1,
C46E10.2, C46F11.6, C46G7.2, C46H11.6, C47C12.2, C47D12.4, C47E12.11, C47E8.1, C47F8.1, C47F8.7, C48B4.11, C48B6.2, C49A9.1, C49A9.2, C49C3.11, C49C3.20, C49C3.21, C49C3.8, C49C8.1, C49C8.3, C50C3.1, C50C3.5, C50D2.10, C50D2.2, C50D2.6,
C50E3.2, C50F4.1, C50F4.9, C50H2.4, C52A11.5, C52B9.8, C52G5.2, C53A3.1, C53A5.13, C53A5.17, C53B4.3, C53B7.2, C53C11.1, C53C11.5, C53D6.5, C53D6.6, C53D6.7, C53D6.8, C54C6.4, C54C8.3, C54D10.10, C54D10.5, C54E10.1, C54E10.3, C54E10.7,
C54G10.1, C54G4.7, C54G6.3, C55A1.15, C55B6.4, C56C10.11, C56C10.9, C56E6.9, C56G2.5, C56G7.2, caap-1, cab-1, cacn-1, cah-2, cah-3, cah-6, calm-1, casc-3, cav-2, cbd-1, cblc-1, cbn-1, cbp-1, CC8.1, ccch-1,
ccch-2, ccdc-12, ccep-290, ccf-1, ccnk-1, ccpp-6, cct-1, cct-5, ccz-1, CD4.11, CD4.5, CD4.8, cdc-25.1, cdc-37, cdc-42, cdc-48.2, cdc-48.3, cdc-6, cdd-2, cdgs-1, cdh-10, cdh-3, cdr-4, cdt-2, cec-4,
cec-5, cec-6, cec-8, ced-6, ced-8, cee-1, ceeh-2, ceh-1, ceh-19, ceh-2, ceh-27, ceh-45, ceh-53, ceh-57, ceh-74, ceh-86, cepr-104.2, cepr-104.3, cept-1, cest-13, cest-16, cest-17, cest-19, cest-2.2, cest-24,
cest-26, cest-30, cest-32, cest-34, cest-4, cest-5.1, cest-6, cex-2, cey-1, cey-3, cfh-1, cgt-1, cgt-2, chd-1, che-1, che-11, che-14, chil-17, chil-22, chil-23, chil-25, chil-26, chil-27, chil-4, chil-6,
chn-1, cho-1, cht-5, chtb-3, chts-1, cid-1, ckc-1, clc-1, clc-12, clc-21, clc-30, clc-6, clc-9, cld-9, clec-1, clec-106, clec-11, clec-111, clec-112, clec-115, clec-117, clec-122, clec-129, clec-132, clec-134,
clec-143, clec-145, clec-150, clec-158, clec-164, clec-167, clec-168, clec-176, clec-181, clec-183, clec-187, clec-189, clec-19, clec-190, clec-202, clec-21, clec-212, clec-215, clec-216, clec-222, clec-223, clec-224, clec-226, clec-228, clec-233,
clec-238, clec-247, clec-251, clec-257, clec-258, clec-26, clec-262, clec-33, clec-34, clec-38, clec-42, clec-43, clec-45, clec-46, clec-60, clec-77, clec-8, clec-85, clec-86, clec-87, clec-9, clec-90, clec-91, clec-95, clh-2,
cln-3.2, clpr-3, clpr-4, cnc-11, cnc-5, cnc-8, cng-1, cng-2, cni-1, cnnm-4, cnp-2, cnt-2, coa-4, cogc-4, col-109, col-110, col-111, col-118, col-121, col-129, col-135, col-147, col-154, col-162, col-163,
col-179, col-181, col-182, col-185, col-186, col-187, col-35, col-38, col-45, col-48, col-49, col-52, col-55, col-58, col-60, col-68, col-78, col-87, col-89, col-92, col-98, com-1, comp-1, comt-3, copd-1,
copg-1, copz-1, coq-8, cox-10, cox-11, cox-19, cpb-1, cpb-2, cpd-1, cpg-20, cpg-22, cpg-23, cpg-7, cpin-1, cpna-5, cpsf-1, cpsf-3, cpt-2, cpt-4, cpz-2, cra-1, crmb-1, crn-4, crn-6, cror-1,
csn-2, ctf-8, ctl-3, ctns-1, cuc-1, cul-3, cup-14, cup-15, cup-2, cut-4, cutc-1, cutl-1, cutl-12, cutl-14, cutl-18, cutl-20, cutl-22, cutl-28, cutl-3, cutl-9, cwn-2, cya-1, cyb-2.1, cyb-2.2, cyk-7,
cylc-2, cyn-10, cyn-4, cyn-9, cyp-13A1, cyp-13A2, cyp-13A5, cyp-13A7, cyp-14A5, cyp-25A3, cyp-25A6, cyp-29A2, cyp-29A4, cyp-31A3, cyp-33C11, cyp-33C4, cyp-34A5, cyp-34A6, cyp-34A8, cyp-35B1, cyp-35B2, cyp-35D1, cyp-37A1, cyp-37B1, cysl-2,
D1005.5, D1022.4, D1025.10, D1025.11, D1044.4, D1044.5, D1065.3, D1086.10, D1086.11, D1086.5, D1086.6, D1086.9, D2005.1, D2024.5, D2030.12, D2045.9, D2096.5, D2096.6, dach-1, daf-12, daf-15, daf-3, daf-38, daf-4, daf-42,
daf-5, daf-8, daf-9, dao-5, dars-2, dbd-14, dbd-15, dbd-6, dbd-7, dbr-1, dbt-1, DC2.5, dcap-2, dct-1, dct-15, dct-18, dct-5, dct-7, dct-8, ddi-1, ddl-1, ddp-1, ddr-2, ddx-35, ddx-52,
decr-1.1, deg-1, del-9, delm-1, dep-1, dgat-2, dgk-5, dhc-3, dhcr-24, dhhc-10, dhhc-4, dhp-1, dhs-12, dhs-18, dhs-21, dhs-26, dhs-27, dhs-28, dhs-4, dhs-7, dhs-8, dib-1, dim-1, din-1, dis-3,
disl-2, djr-1.2, dkc-1, dlc-2, dlgr-1, dli-1, dmd-10, dmd-6, dml-1, dmsr-15, dmsr-6, dnj-17, dnj-27, dnj-4, dod-20, dod-24, dod-3, dolk-1, dop-6, dos-2, dpf-3, dpf-4, dpf-7, dpff-1, dph-1,
dpm-3, dpy-13, dpy-19, dpy-2, dpy-23, dpy-3, dpy-30, dpy-9, drd-50, dre-1, drn-1, dro-1, droe-8, drr-2, dsb-1, dsc-1, dsh-1, dsl-7, duox-2, dve-1, dyb-1, dyf-11, dyf-2, dylt-2, E02C12.8,
E02H4.2, E02H4.7, E02H9.7, E03H12.9, E03H4.2, E03H4.4, E04F6.12, eaf-1, eak-6, ears-2, eas-1, ebp-2, ech-6, ech-8, ech-9, edg-1, EEED8.15, EEED8.2, efhc-1, efl-3, EGAP1.1, egg-3, egl-10, egl-17, egl-20,
egl-23, egl-26, egl-5, egl-6, egl-9, egli-1, egrh-1, eif-1, eif-3.C, eif-3.F, eif-3.H, ekl-5, elac-2, elk-2, elo-4, elo-5, elpc-3, emb-4, emc-5, eme-1, enri-1, ensa-1, ensh-1, ent-3, ent-6,
enu-3.4, eol-1, eor-1, eor-2, epac-1, epg-7, epn-1, eps-8, erd-2.2, erh-2, eri-1, eri-12, eri-5, erm-1, etfr-1, ets-10, ets-4, ets-6, eva-1, exc-14, exc-4, exc-7, exos-3, exos-4.1, exos-8,
exp-1, exp-2, eyg-1, F01D5.5, F01F1.15, F01G10.4, F01G12.18, F02C12.2, F02C12.3, F02C9.2, F02H6.6, F02H6.7, F02H6.71, F07B10.7, F07C3.16, F07C3.3, F07C6.2, F07C6.6, F07E5.4, F07G11.1, F07G11.2, F07G6.5, F07G6.9, F07H5.10, F08F1.3,
F08G12.5, F09A5.2, F09A5.3, F09B12.5, F09B12.7, F09C6.15, F09C8.1, F09E5.3, F09F9.3, F09G2.8, F09G8.10, F10A3.16, F10A3.4, F10C1.8, F10D11.3, F10D7.5, F10E9.10, F10E9.11, F10G7.5, F10G7.6, F10G8.2, F11A1.2, F11A5.15, F11C1.1, F11C1.4,
F11C1.7, F11C7.7, F11D11.4, F11D11.6, F11D5.6, F11E6.8, F11G11.13, F11G11.14, F12A10.6, F13A7.11, F13B12.1, F13B12.4, F13B9.2, F13C5.1, F13E9.19, F13E9.9, F13H6.5, F13H8.11, F13H8.6, F14B4.1, F14B6.2, F14B6.3, F14B6.4, F14B8.6, F14D2.19,
F14D2.5, F14D7.12, F14D7.6, F14E5.8, F14F8.14, F14F8.9, F14F9.4, F14H12.7, F14H3.14, F14H3.15, F14H3.4, F14H3.9, F15A4.2, F15A8.1, F15B9.11, F15E6.4, F15G9.3, F15G9.5, F15H10.12, F15H10.5, F16B4.7, F16C3.1, F16D3.6, F16F9.3, F16F9.4,
F16G10.10, F16G10.11, F16G10.13, F16G10.15, F16G10.2, F17B5.1, F17B5.6, F17C11.11, F17H10.2, F17H10.4, F18A1.7, F18A11.3, F18C5.10, F18C5.5, F18E9.4, F18E9.8, F18H3.4, F19B10.2, F19B10.5, F19B2.5, F19C6.2, F19C6.4, F19C7.2, F19C7.3, F19C7.5,
F19G12.2, F20A1.4, F20B6.4, F20C5.5, F21C10.1, F21C10.10, F21D12.2, F21D5.3, F21D9.1, F21E9.6, F21F3.7, F21F8.5, F21H7.3, F22B3.5, F22B3.7, F22B5.4, F22D3.4, F22E5.12, F22E5.17, F22E5.2, F22E5.6, F22F4.5, F22F7.2, F22F7.7, F22G12.3,
F22G12.8, F22H10.2, F22H10.5, F22H10.6, F23A7.1, F23A7.3, F23A7.5, F23B12.7, F23B2.7, F23C8.1, F23C8.12, F23D12.7, F23F1.6, F23G4.1, F23H11.7, F25B3.2, F25E5.2, F25F8.1, F25H2.3, F25H9.7, F26A1.3, F26A1.7, F26A1.9, F26A3.5, F26B1.1,
F26C11.1, F26D11.13, F26D11.4, F26F12.2, F26F12.4, F27C1.13, F27C1.2, F27C8.2, F27C8.3, F27D4.8, F27E5.8, F28B1.2, F28B1.3, F28B1.4, F28B1.5, F28C1.1, F28C1.3, F29A7.5, F29B9.12, F29B9.7, F29C6.1, F29D10.3, F30A10.11, F30A10.15, F30A10.2,
F30A10.9, F30F8.1, F30F8.9, F30H5.3, F30H5.5, F31B9.3, F31D4.5, F31D5.2, F31D5.7, F31E8.1, F31F6.2, F31F7.1, F32A7.8, F32B4.5, F32B5.2, F32D1.11, F32D1.3, F32D8.15, F32D8.2, F32D8.7, F32H2.6, F32H5.1, F33D11.2, F33E2.6, F33G12.3,
F33G12.7, F34D10.3, F34D10.4, F34H10.5, F35B12.9, F35D11.1, F35D2.1, F35E12.2, F35E12.9, F35E2.1, F35E2.5, F35E8.4, F35E8.6, F35F10.13, F35H10.5, F35H10.6, F35H12.1, F35H8.1, F36A4.11, F36D1.13, F36D1.14, F36D1.4, F36D1.6, F36D3.4, F36F12.4,
F36G3.2, F36G9.3, F36H1.12, F36H12.17, F36H2.6, F36H5.10, F36H5.8, F36H9.1, F37A4.1, F37A4.6, F37A8.2, F37B12.3, F37C12.14, F37D6.4, F38A1.13, F38A1.9, F38A5.6, F38A5.8, F38B6.3, F38B6.6, F38B6.8, F38B7.2, F38C2.7, F38H12.5, F38H4.3,
F39B2.5, F39E9.1, F39F10.2, F39F10.4, F39F10.5, F40A3.7, F40C5.2, F40E12.1, F40F12.9, F40G12.10, F40G12.9, F40G9.14, F41C3.1, F41C3.7, F41D9.2, F41E6.8, F41G3.19, F41G3.21, F41H10.12, F42A10.9, F42A8.1, F42A9.9, F42E8.1, F42F12.4, F42G2.2,
F42G2.7, F42G8.8, F42H10.3, F42H10.6, F43C1.5, F43C1.7, F43E2.9, F43G6.17, F43G6.7, F43H9.4, F44A6.3, F44A6.4, F44B9.10, F44B9.5, F44B9.8, F44D12.2, F44D12.8, F44E2.10, F44E2.9, F44E5.1, F44F4.10, F44F4.15, F44F4.3, F44G4.3, F45D3.2,
F45E10.2, F45E12.6, F45E4.18, F45F2.10, F45G2.8, F46A8.4, F46A8.6, F46A8.8, F46B3.1, F46B3.7, F46B3.8, F46B6.2, F46B6.6, F46B6.9, F46C3.6, F46C5.1, F46C5.2, F46C5.4, F46C8.1, F46E10.3, F46F11.1, F46F5.16, F46H5.2, F46H5.5, F47B10.4,
F47B3.2, F47B3.7, F47B7.6, F47B8.14, F47B8.3, F47B8.5, F47B8.8, F47C12.12, F47C12.6, F47F2.1, F47F6.4, F47G6.3, F48C1.8, F48E8.2, F48G7.12, F49A5.10, F49B2.7, F49C12.15, F49C5.12, F49C5.7, F49D11.10, F49D11.11, F49E11.2, F49E11.8, F49F1.12,
F49F1.5, F49H12.3, F49H6.12, F52A8.1, F52D10.6, F52E1.3, F52E1.5, F52G3.5, F53A2.11, F53A2.9, F53A9.1, F53A9.8, F53B1.8, F53B1.9, F53B3.3, F53B3.5, F53B6.13, F53C3.4, F53E10.3, F53F10.1, F53F10.8, F53F4.1, F53F4.15, F53F4.16, F53F8.6,
F53G12.4, F53G2.2, F53G2.8, F53H2.3, F53H4.2, F53H4.3, F54B3.1, F54C8.6, F54D1.1, F54D10.4, F54D10.7, F54D12.8, F54D5.17, F54E2.1, F54E4.4, F54E7.6, F54F12.2, F54F2.6, F54F7.2, F54F7.3, F54G2.1, F54H12.5, F54H5.2, F55A11.8, F55A12.6,
F55C10.5, F55C9.11, F55C9.5, F55C9.6, F55D12.2, F55F1.2, F55F8.3, F55F8.8, F55G1.15, F55G11.1, F55G11.2, F55G7.1, F55G7.4, F55H2.8, F56A11.5, F56A8.4, F56A8.5, F56B6.6, F56C3.10, F56C3.4, F56C3.5, F56C3.9, F56D2.2, F56D2.5, F56D3.1,
F56D5.2, F56D5.3, F56D5.5, F56D6.14, F56F11.2, F56H6.1, F56H6.7, F57A10.2, F57A8.1, F57B10.8, F57B9.1, F57B9.3, F57C2.5, F57E7.2, F57F5.3, F57G4.10, F57G4.11, F57G9.3, F58A3.4, F58A4.6, F58A6.5, F58D2.5, F58D5.3, F58D5.8, F58E2.4,
F58E6.4, F58E6.6, F58F12.2, F58F9.9, F58G6.3, F58H1.6, F58H10.1, F59A1.16, F59A1.6, F59A2.5, F59A3.7, F59A7.11, F59A7.12, F59B1.10, F59B1.2, F59B2.12, F59B2.15, F59E11.2, F59E12.3, F59F5.5, F59G1.4, F59H6.2, faah-2, fahd-1, famh-136,
famh-161, famk-1, fasn-1, fat-4, fat-7, fbn-1, fbxa-1, fbxa-102, fbxa-106, fbxa-108, fbxa-113, fbxa-115, fbxa-116, fbxa-126, fbxa-13, fbxa-133, fbxa-141, fbxa-152, fbxa-154, fbxa-163, fbxa-171, fbxa-176, fbxa-179, fbxa-190, fbxa-2,
fbxa-209, fbxa-214, fbxa-222, fbxa-26, fbxa-27, fbxa-28, fbxa-43, fbxa-45, fbxa-46, fbxa-48, fbxa-57, fbxa-6, fbxa-73, fbxa-79, fbxa-91, fbxa-92, fbxa-97, fbxb-102, fbxb-11, fbxb-116, fbxb-13, fbxb-2, fbxb-29, fbxb-36, fbxb-38,
fbxb-39, fbxb-41, fbxb-42, fbxb-45, fbxb-49, fbxb-50, fbxb-54, fbxb-56, fbxb-59, fbxb-61, fbxb-63, fbxb-72, fbxb-76, fbxb-78, fbxb-82, fbxb-90, fbxb-92, fbxb-93, fbxc-19, fbxc-26, fbxc-35, fbxc-36, fbxc-37, fbxc-47, fbxc-48,
fbxc-50, fbxc-54, fbxc-55, fbxl-5, fdx-2, fem-2, fip-2, fip-5, fipr-10, fipr-21, fipr-23, fipr-24, fipr-25, fkh-7, fkh-8, flh-1, flh-3, fli-1, flor-1, flp-1, flp-15, flp-20, flp-23, flp-25, flp-33,
fmi-1, fnci-1, fnip-2, fog-3, folr-1, folt-2, folt-3, fpn-1.1, frm-8, frpr-12, frpr-3, frpr-8, ftn-2, ftt-2, fubl-1, fubl-4, fut-4, fzr-1, gad-1, gad-2, gadr-3, gakh-1, galt-1, gap-2, gar-2,
gar-3, gba-1, gba-4, gbb-1, gbb-2, gck-3, gck-4, gcp-2.2, gcsh-2, gcy-11, gcy-12, gcy-14, gcy-18, gcy-22, gcy-31, gcy-33, gcy-9, gei-14, gei-3, gem-1, gex-2, gex-3, gex-5, gid-1, git-1,
glam-4, glb-13, glb-15, glb-16, glb-19, glb-23, glb-28, glb-29, glb-34, glct-5, gldc-1, gldi-2, gldi-4, gldi-7, gln-1, glo-2, glr-10, glr-4, glr-7, glrx-22, glt-3, gly-1, gly-10, gly-13, gly-14,
gly-15, gly-19, gly-2, gly-20, gly-4, gly-8, gmap-3, gnrr-1, gnrr-2, gnrr-3, gnrr-4, gnrr-6, gnrr-7, gop-3, gos-28, got-1.1, gpa-10, gpa-13, gpa-4, gpa-8, gpn-1, gpr-2, gpx-8, gras-1, grd-5,
grd-9, grl-14, grl-19, grl-5, grl-6, gro-1, grwd-1, gsk-3, gspd-1, gst-17, gst-19, gst-23, gst-30, gst-32, gst-36, gst-6, gst-7, gsto-1, gtf-2A2, gtf-2E1, gtf-2H2C, gtf-2H5, gtl-1, gtnt-1, gtnt-20,
gtnt-21, gtnt-23, gtnt-40, gtnt-58, gtnt-6, gtnt-7, gtnt-9, guk-1, gut-2, gyf-1, H01G02.1, H01M10.2, H02F09.2, H03G16.1, H06A10.1, H10D18.1, H12D21.3, H12I19.116, H14E04.2, H17B01.2, H19J13.2, H20E11.1, H20E11.3, H20J04.9, H25K10.2,
H28G03.2, H31B20.2, H31G24.3, H34I24.2, H35B03.1, H35B03.2, H37A05.4, H39E23.2, H42K12.3, haao-1, hacl-1, hadb-1, haf-3, haf-7, ham-2, hch-1, hcp-3, hda-3, hda-4, hdl-1, hecw-1, helq-1, herd-1, hex-1, hex-2,
hgap-2, hil-4, hil-5, him-1, him-19, him-4, hira-1, his-2, his-40, his-69, his-71, his-72, hlh-1, hlh-15, hlh-16, hlh-3, hlh-33, hlh-8, hmg-12, homt-1, hot-4, hpa-2, hpo-12, hpo-15, hpo-28,
hpo-33, hrde-2, hrde-4, hrdl-1, hrg-10, hrg-11.4, hrg-5, hrg-7, hrg-9, hrpu-1, hsr-9, hst-1, hst-6, hum-7, hut-1, hzl-1, icl-1, idhg-2, idi-1, idpa-2, idpc-2, idpp-13, idpp-14, idpp-2, idpp-5,
idpp-8, ifa-4, ifas-1, ift-20, ift-81, ifta-2, ikb-1, ile-1, ilkp-1, imb-2, immp-1, inpp-1, ins-15, ins-24, ins-29, ins-3, ins-34, ins-4, ints-7, inx-1, inx-10, inx-11, inx-16, inx-20, inx-7,
ipmk-1, ire-1, irg-1, irld-1, irld-19, irld-2, irld-21, irld-23, irld-25, irld-36, irld-38, irld-39, irld-47, irld-49, irld-5, irld-58, irld-8, irld-9, isp-1, isy-1, itr-1, itx-1, ivph-3, jac-1, JC8.7,
jkk-1, jmjd-1.2, jmjd-5, jnk-1, jun-1, K01A6.5, K01D12.8, K01D12.9, K01G12.3, K02A2.5, K02B12.2, K02B9.3, K02D10.4, K02E10.4, K02E10.5, K02E11.10, K02E11.11, K02E11.3, K02E11.5, K02E11.6, K02E11.9, K02E2.11, K02E2.7, K02E2.8, K02F3.2,
K02F3.9, K02F6.3, K02F6.7, K02G10.5, K03B4.6, K03B4.8, K03B8.4, K03B8.6, K03D3.14, K03D7.9, K03H4.2, K03H6.1, K03H9.1, K04A8.1, K04C2.3, K04F1.9, K04G11.3, K04G2.4, K04G2.7, K05C4.3, K05D4.9, K05F6.10, K06A4.6, K06A4.7, K06H6.1,
K06H6.5, K07A1.17, K07A1.6, K07A12.8, K07B1.4, K07C11.7, K07C5.13, K07D4.5, K07E3.1, K07E3.2, K07E3.9, K07F5.15, K07F5.17, K07F5.6, K07G6.1, K08B5.1, K08C7.6, K08C7.7, K08C9.6, K08D10.10, K08D8.10, K08D8.3, K08D8.9, K08E4.3, K08E5.1,
K08E7.4, K08E7.6, K08F4.12, K08F8.7, K08F9.1, K08H10.6, K08H2.10, K08H2.7, K09A9.6, K09B11.4, K09C4.4, K09C8.2, K09C8.8, K09D9.1, K09D9.11, K09D9.9, K09E2.1, K09E9.3, K09F5.1, K09F5.4, K10C2.2, K10C2.6, K10C3.4, K10C8.4, K10D11.5,
K10H10.12, K11C4.1, K11D9.3, K11E8.7, K11G12.6, K11H12.10, K11H12.4, K11H3.2, K11H3.4, K12C11.6, K12D9.1, K12H6.10, K12H6.2, K12H6.6, K12H6.7, kat-1, kcc-2, kcmf-1, kcnl-4, kgb-1, kin-18, kin-19, kin-36, kin-4, kin-9,
klo-2, klp-11, klp-12, knl-1, knl-2, kola-2, kvs-1, kvs-2, kxd-1, lact-6, lact-8, lad-2, laf-1, lag-2, lam-2, lap-1, lbp-1, lbp-4, lbp-7, ldb-1, lec-11, lec-6, lec-7, let-2, let-383,
let-413, let-522, let-653, let-70, let-721, let-756, let-858, lev-10, lfi-1, lgc-14, lgc-26, lgc-36, lgc-49, lgc-6, lgg-3, lhfp-4, lido-1, lido-16, lim-8, lim-9, lin-15A, lin-18, lin-29, lin-31, lin-33,
lin-46, linc-121, lipl-2, lips-10, lips-15, lipt-1, lit-1, lite-1, lmd-2, lmd-5, lmn-1, lon-8, lonp-2, lpd-7, lpd-8, lpr-2, lpr-4, lpr-6, lron-11, lron-12, lron-3, lron-4, lron-7, lrp-1, lrpc-1
